GOBP_RESPONSE_TO_MINERALOCORTICOID
Mus musculus, MSigDB 2026.2.Mm, GO biological process

response to mineralocorticoid

Exact source: GO:0051385

Members (42):
- Aanat (arylalkylamine N-acetyltransferase)
- Agtr1a (angiotensin II receptor, type 1a)
- Avpr1a (arginine vasopressin receptor 1A)
- Calm1 (calmodulin 1)
- Calm2 (calmodulin 2)
- Calm3 (calmodulin 3)
- Card9 (caspase recruitment domain family, member 9)
- Cartpt (CART prepropeptide)
- Ccnd1 (cyclin D1)
- Comt (catechol-O-methyltransferase)
- Crh (corticotropin releasing hormone)
- Csn1s1 (casein alpha s1)
- Cyba (cytochrome b-245, alpha polypeptide)
- Cybb (cytochrome b-245, beta polypeptide)
- Edn1 (endothelin 1)
- Fos (Fos proto-oncogene, AP-1 transcription factor subunit)
- Fosb (Fos B proto-oncogene, AP-1 transcription factor subunit)
- Foxo3 (forkhead box O3)
- Gper1 (G protein-coupled estrogen receptor 1)
- Hcn2 (hyperpolarization-activated, cyclic nucleotide-gated K+ 2)
- Hdac6 (histone deacetylase 6)
- Hdac8 (histone deacetylase 8)
- Htr7 (5-hydroxytryptamine (serotonin) receptor 7)
- Inhba (inhibin beta-A)
- Nefl (neurofilament, light polypeptide)
- Npas4 (neuronal PAS domain protein 4)
- Nr3c1 (nuclear receptor subfamily 3, group C, member 1)
- Nr3c2 (nuclear receptor subfamily 3, group C, member 2)
- Ntrk3 (neurotrophic tyrosine kinase, receptor, type 3)
- Pf4 (platelet factor 4)
- Prkn (parkin RBR E3 ubiquitin protein ligase)
- Rpl27 (ribosomal protein L27)
- Scnn1a (sodium channel, nonvoltage-gated 1 alpha)
- Scnn1b (sodium channel, nonvoltage-gated 1 beta)
- Scnn1g (sodium channel, nonvoltage-gated 1 gamma)
- Sgk1 (serum/glucocorticoid regulated kinase 1)
- Slc12a3 (solute carrier family 12, member 3)
- Star (steroidogenic acute regulatory protein)
- Stk39 (serine/threonine kinase 39)
- Trh (thyrotropin releasing hormone)
- Ucn3 (urocortin 3)
- Wnk4 (WNK lysine deficient protein kinase 4)
